heart defects, congenital, and other congenital anomalies
Homo sapiens, GenCC gene-disease validity submissions

Identifier: MONDO:0010802

Genes (2):
- GATA4 (GATA binding protein 4): strong (autosomal dominant, Genomics England PanelApp)
- GATA6 (GATA binding protein 6): strong (autosomal dominant, Ambry Genetics); strong (autosomal dominant, Genomics England PanelApp); strong (autosomal dominant, Labcorp Genetics (formerly Invitae)) PMID:22158542 PMID:23223019; supportive (autosomal dominant, Orphanet) PMID:22158542 PMID:22962692; 1 more
